# 20078854-TableS6b

Organism: Homo sapiens
Source: Enrichr library GeneSigDB
Set type: gene signatures transcribed from tables of published papers
Resource: https://pubmed.ncbi.nlm.nih.gov/22110038/

Genes (38):
- SULT1A3 (sulfotransferase family 1A member 3)
- PSEN1 (presenilin 1)
- PTGDR2 (prostaglandin D2 receptor 2)
- NELL2 (neural EGFL like 2)
- CAMK1 (calcium/calmodulin dependent protein kinase I)
- SLC71A2 (solute carrier family 71 member 2)
- FDPS (farnesyl diphosphate synthase)
- OGT (O-linked N-acetylglucosamine (GlcNAc) transferase)
- TPP2 (tripeptidyl peptidase 2)
- TARDBP (TAR DNA binding protein)
- HLA-DMB (major histocompatibility complex, class II, DM beta)
- WWP1 (WW domain containing E3 ubiquitin protein ligase 1)
- SRSF2 (serine and arginine rich splicing factor 2)
- MSH6 (mutS homolog 6)
- GHITM (growth hormone inducible transmembrane protein)
- ACAT2 (acetyl-CoA acetyltransferase 2)
- MAD2L1BP (MAD2L1 binding protein)
- TUFM (Tu translation elongation factor, mitochondrial)
- SYK (spleen associated tyrosine kinase)
- DISC1 (DISC1 scaffold protein)
- PMVK (phosphomevalonate kinase)
- PDHA1 (pyruvate dehydrogenase E1 subunit alpha 1)
- FUBP1 (far upstream element binding protein 1)
- SGSH (N-sulfoglucosamine sulfohydrolase)
- PHKB (phosphorylase kinase regulatory subunit beta)
- NDUFS1 (NADH:ubiquinone oxidoreductase core subunit S1)
- TOR3A (torsin family 3 member A)
- CMAS (cytidine monophosphate N-acetylneuraminic acid synthetase)
- DERA (deoxyribose-phosphate aldolase)
- DAPK3 (death associated protein kinase 3)
- UQCRFS1 (ubiquinol-cytochrome c reductase, Rieske iron-sulfur polypeptide 1)
- SLC66A3 (solute carrier family 66 member 3)
- PSME2 (proteasome activator subunit 2)
- ADSS2 (adenylosuccinate synthase 2)
- TERF2IP (TERF2 interacting protein)
- LAIR2 (leukocyte associated immunoglobulin like receptor 2)
- GOT2 (glutamic-oxaloacetic transaminase 2)
- ZSWIM8 (zinc finger SWIM-type containing 8)

Study: PMID:20078854
